GO term: cytoplasmic stress granule
Species: Nakaseomyces glabratus CBS 138
Database: Gene Ontology annotations
Description: A dense aggregation in the cytosol composed of proteins and RNAs that appear when the cell is under stress.
Identifier: GO:0010494
Synonyms: cytoplasmic mRNP granule; stress granule
Parent terms: is a cytoplasmic ribonucleoprotein granule
Aspect: cellular component
Evidence codes: IEA electronic annotation

Genes annotated directly (2):
- CAGL0M03223g: located in, IEA
- CAGL0M03333g: located in, IEA
